# Human betaherpesvirus 5 nuclear egress membrane protein (gene: UL50)

Organism: Homo sapiens
Source: Enrichr library Virus-Host PPI P-HIPSTer 2020
Set type: human proteins that interact, or are predicted to interact, with a virus or viral protein
Resource: http://phipster.org/

Genes (15):
BAG3, ESR1, GRB2, GSK3B, HSP90AA1, SFN, SRC, STAT3, VCAM1, YWHAB, YWHAE, YWHAG, YWHAH, YWHAQ, YWHAZ
